Curated Gene Ontology annotations of one organism
Evidence codes: ISS sequence or structural similarity

cytoskeleton (cellular component, GO:0005856)
- G1K3W4 (Beta-actin): located in, ISS

dense body (cellular component, GO:0097433)
- G1K3W4: located in, ISS

focal adhesion (cellular component, GO:0005925)
- G1K3W4: located in, ISS

plasma membrane (cellular component, GO:0005886)
- G1K3W4: located in, ISS

Organism: Elopichthys bambusa
